GO term: GMP salvage
Species: Xenopus tropicalis
Database: Gene Ontology annotations
Description: Any process which produces guanosine monophosphate from derivatives of it, without de novo synthesis.
Identifier: GO:0032263
Parent terms: is a GMP biosynthetic process; is a purine ribonucleotide salvage
Aspect: biological process
Evidence codes: IBA biological aspect of ancestor

Genes annotated directly (1):
- hprt1 (hypoxanthine phosphoribosyltransferase 1): involved in, IBA
